# DPRX (divergent-paired related homeobox)

Organism: Homo sapiens
Source: ChEA3, ARCHS4 co-expression library
Content: the 300 genes whose expression follows the factor's most closely across public RNA-seq samples

Co-expressed genes (300):
FOXR1, KHDC1P1, DUXA, ARGFX, KHDC1L, PRAMEF18, PRAMEF19, TPRX1, ZSCAN5B, PRAMEF4, PRAMEF6, C1DP2, ZNF735, PRAMEF22, PRAMEF15, ZNF280A, TPRX2, TRIM75, HNRNPCL3, BECN2, PRAMEF25, PRAMEF5, DUXB, PRAMEF20, PRAMEF27,
ZNF723, ZIM3, PRAMEF9, PRAMEF11, PRAMEF17, SSU72L1, SOX15, KLF17, PRR23B, PRAMEF26, TRIM61, ZSCAN4, GIP, BRDT, DPPA3, C1DP4, LEUTX, PDCL3, TRIM60, DPPA3P2, UBTFL5, MBD3L2, ZNF679, BIK, CCNE1,
HDGFL1, NANOGNB, IL17B, ATP1B3P1, SSU72L6, SSX4, SSX4B, SSU72L5, UBTFL3, GATA6, TMEM92, MAJIN, PRELID3BP4, SSU72L4, DPPA5, FRAT2, SSU72L2, ALPG, ARL4D, ELOBP2, MPC1L, SLC35E4, HNRNPCL1, FIGLA, FAM151A,
ZNF705D, SNAPC2, GINS3, NAA11, RPP25, AURKC, ZNF296, KHDC3L, PRAMEF35P, SSU72L3, TAFA3, ZNF728, TAS1R1, MFSD2A, HNRNPCL4, FOXI3, PRAMEF33, SNAI1P1, PRSS41, UBTFL2, ATP5PBP7, DNAJC15, SIAH1, PKD1L3, RBP7,
HNRNPCL2, ZNF534, CCNA1, LYPD4, ZP4, GDF9, GPATCH3, MKRN4P, DPPA2, ACTL8, CCNB1, IGHVII-44-2, PRAMEF10, HYLS1, CFAP58, UBTFL1, PRSS58, ABCC6P1, MBD3L4, SSX2, FAM162B, KDM4E, OOSP2, ZNF734P, YPEL2,
TOR1B, FMR1NB, SERTAD3, FXYD4, YRDC, UBE2C, METTL21A, MBD3L5, TCF24, RPL10L, HIPK4, MT-ND1, RTP3, SPMIP9, OOEP, COX7B2, ZNF733P, TIMM8A, SSX6P, ZP2, SSX2B, TEX19, IGHEP1, ALG1L15P, SOAT2,
PRAMEF30P, CENPA, MFAP1, RHEBL1, PSORS1C2, SERTAD1, SPATA2, PABPN1L, PRAMEF12, SLC6A5, PLAAT5, NRBF2, OR8G5, FKBPL, ZNF581, ZNF705G, USP7, YY1, ATG3, ZNF479, EID3, TRIM51BP, TRIAP1P1, TRIM64FP, FKBP6,
RBMY1J, C2CD3, KHDC1, TFB2M, RPL39P40, C1DP3, ORC6, ZNF676, HHLA2, RHOXF2B, MRPL12, BZW1P2, RSPH10B, MLNR, IZUMO1R, RPS17P11, EIF4A3P1, RRM2, TRPC7, ATG5, DEFB122, H1-7, AMD1, PRAMEF14, NOL9,
CDIPT, MTMR14, CUL2, PDCD2L, LARP1B, NUFIP1, PLPP2, FBXO36P1, ABCF2, MEIKIN, MSRA, OVOL2, PFDN1, TAF13, POLR2F, SNU13, RFPL4A, CDC25A, ZFYVE1, WDR45, CLPP, SPDYC, PADI6, GEMIN8P4, RPS13,
C1QBP, ZNF394, ZNF878, CPEB1, BATF3, PSPC1, HSF2BP, RPS5, SPPL3, MFN1, ZNF668, MTCO1P42, RBM8A, GRAPL, TRIM51FP, MYBL2, RNF113A, PAGE2B, NLRP13, LRRC38, PRR13, TBPL1, PRAMEF28P, DUSP18, ZIK1,
PRAMEF34P, PRAMEF36P, SRM, TRIM64DP, CDR2, POP7, MED26, TTC9C, TUBB8P6, TOMM6, RHOXF2, ZAR1, BAK1, ZP3, WFDC10A, POLR1G, TUBB7P, MAGEA2, SAP18, MED19, SLC6A8, FBXO5, SNF8, ODC1, NHP2,
MBD3L3, RFPL1, THAP11, CLP1, HPDL, CT47B1, PRAMEF2, BYSL, RFK, ATG2A, EFNA4, RBPMS2, HJURP, KLRG2, TRIM53AP, ZNF716, RPL26L1, RBMY1E, VN2R19P, UBE2G1, EIF1AD, CCDC178, DDX49, CCDC86, JMY
